# Hyperparathyroidism, Secondary

Organism: Homo sapiens
Source: Harmonizome dataset CTD Gene-Disease Associations
Set type: disease
Association: gene-disease associations by manual literature curation
Measurement: association by literature curation

Genes (8):
CRP, ACP5, IL6, PTH, VDR, S100G, CYP24A1, TRPV5

Link: http://ctdbase.org/detail.go?type=disease&acc=MESH:D006962
